Organism: Xenopus laevis
Source: Gene Ontology annotations
Aspect: molecular function
Evidence codes: IEA electronic annotation

Genes annotated directly: enables, IEA (10):
acadsb.L, acadl.L, gcdh.L, acadvl.L, acads.L, acadm.L, acad8.L, MGC147631.L, acad9.S, acadm.S

GO term: acyl-CoA dehydrogenase activity
Catalysis of the reaction: a 2,3-saturated acyl-CoA + H+ oxidized [electron-transfer flavoprotein] = a (2E)-enoyl-CoA + reduced [electron-transfer flavoprotein].
Identifier: GO:0003995
Synonyms: acyl CoA dehydrogenase activity; acyl coenzyme A dehydrogenase activity; acyl-CoA reductase activity
Parent terms: is a oxidoreductase activity, acting on the CH-CH group of donors, with a flavin as acceptor
Child terms with annotated genes: glutaryl-CoA dehydrogenase activity (1); long-chain fatty acyl-CoA dehydrogenase activity (1); short-chain fatty acyl-CoA dehydrogenase activity (3); very-long-chain fatty acyl-CoA dehydrogenase activity (1); medium-chain fatty acyl-CoA dehydrogenase activity (2)
